MesenchymalStemCells_Boeuf08_51genes
Homo sapiens, GeneSigDB

Table 3. Genes up-regulated during chondrogenic differentiation of MSC spheroids; Mean expression levels of pre-chondrogenic cluster 1 (mean 1) and of chondrogenic cluster 2 (mean 2) and the corresponding ratio (mean
2 : mean 1) are shown.

Tissue: Mesenchymal Stem Cells
Study organism: Human
Platform: Custom cDNA Array
Source paper: PMID 18702172, Table31

Genes (47):
- ACTA2 (actin alpha 2, smooth muscle)
- AEBP1 (AE binding protein 1)
- ANGPTL2 (angiopoietin like 2)
- API5 (apoptosis inhibitor 5)
- BGLAP (bone gamma-carboxyglutamate protein)
- BGN (biglycan)
- CCN2 (cellular communication network factor 2)
- CHAD (chondroadherin)
- CHI3L2 (chitinase 3 like 2)
- CNMD (chondromodulin)
- COL10A1 (collagen type X alpha 1 chain)
- COL11A1 (collagen type XI alpha 1 chain)
- COL12A1 (collagen type XII alpha 1 chain)
- COL1A1 (collagen type I alpha 1 chain)
- COL2A1 (collagen type II alpha 1 chain)
- COL3A1 (collagen type III alpha 1 chain)
- COL9A2 (collagen type IX alpha 2 chain)
- COMP (cartilage oligomeric matrix protein)
- CRTAC1 (cartilage acidic protein 1)
- CSPG4 (chondroitin sulfate proteoglycan 4)
- DCN (decorin)
- FMOD (fibromodulin)
- FN1 (fibronectin 1)
- FXYD6 (FXYD domain containing ion transport regulator 6)
- GSK3A (glycogen synthase kinase 3 alpha)
- H19 (H19 imprinted maternally expressed transcript)
- HAPLN1 (hyaluronan and proteoglycan link protein 1)
- IBSP (integrin binding sialoprotein)
- ICAM1 (intercellular adhesion molecule 1)
- LUM (lumican)
- MATN3 (matrilin 3)
- MGP (matrix Gla protein)
- MMP10 (matrix metallopeptidase 10)
- MMP13 (matrix metallopeptidase 13)
- MRC2 (mannose receptor C-type 2)
- PCSK1N (proprotein convertase subtilisin/kexin type 1 inhibitor)
- PRELP (proline and arginine rich end leucine rich repeat protein)
- PTK2 (protein tyrosine kinase 2)
- RAB4B (RAB4B, member RAS oncogene family)
- SCRG1 (stimulator of chondrogenesis 1)
- SERPINA3 (serpin family A member 3)
- SERPINF1 (serpin family F member 1)
- SPARC (secreted protein acidic and cysteine rich)
- SPP1 (secreted phosphoprotein 1)
- SURF4 (surfeit 4)
- THBS1 (thrombospondin 1)
- WWP2 (WW domain containing E3 ubiquitin protein ligase 2)
